Gene set: TG(20:2n6/15:0/18:3(9Z,12Z,15Z))
Species: Homo sapiens
Database: Harmonizome dataset HMDB Metabolites of Enzymes
Link: http://www.hmdb.ca/metabolites/HMDB53283
Set type: metabolite
Association: protein-metabolite associations by manual literature curation
Measurement: association by literature curation

Genes (34):
MOGAT1 MGLL DGAT1 APOA4 LPL PNPLA3 LIPA APOB LIPF PNLIP APOE PLB1 APOA5 MOGAT2 LIPE CEL P4HB PNLIPRP1 CETP PNPLA4 MOGAT3 APOA1 DGAT2 APOC3 CPT1A
SLC27A1 PNLIPRP2 CPT1B CPT2 CES1 LIPC LIPG MTTP CD36
